cranial nerve I
Danio rerio, ZFIN single-gene phenotypes, by affected structure or process

Identifier: ZFA:0000249
Synonyms: CN-I; olfactory nerve
Parent terms: is a cranial nerve; part of olfactory system
Aspect: zebrafish anatomy

Genes whose perturbation gives this phenotype (8):
- st8sia6 (ST8 alpha-N-acetyl-neuraminide alpha-2,8-sialyltransferase 6): (axon mislocalised) rw034Tg; rw037Tg + MO1-st8sia6 ZDB-PUB-140318-14; (morphology) rw034Tg; rw037Tg + MO1-st8sia6 ZDB-PUB-140318-14
- scn1bb (sodium channel, voltage-gated, type I, beta b): (fasciculation) WT + MO1-scn1bb ZDB-PUB-081121-25
- dlx5a (distal-less homeobox 5a): (axon mislocalised) rw037Tg + MO1-dlx5a + MO3-dlx5a ZDB-PUB-140318-14
- emx3 (empty spiracles homeobox 3): (defasciculated) WT + MO2-emx3 + MO3-emx3 + MO4-tp53 ZDB-PUB-090807-11
- fgfr1a (fibroblast growth factor receptor 1a): (axon mislocalised) rw037Tg + MO1-fgfr1a ZDB-PUB-140318-14
- lrrn1 (leucine rich repeat neuronal 1): (axon mislocalised) rw034Tg; rw037Tg + MO1-lrrn1 ZDB-PUB-140318-14; (morphology) rw034Tg; rw037Tg + MO1-lrrn1 ZDB-PUB-140318-14
- npc2.1 (NPC intracellular cholesterol transporter 2, tandem duplicate 1): (degeneration) npc2.1<waw302/waw302> (TL) ZDB-PUB-210515-9
- si:ch211-170a17.1 (si:ch211-170a17.1): (axon mislocalised) rw034Tg; rw037Tg + MO1-lingo2a ZDB-PUB-140318-14
